Organism: Xenopus tropicalis
Source: Alliance of Genome Resources disease annotations
Evidence codes: IEA electronic annotation

Associated genes (1):
- gmppb (GDP-mannose pyrophosphorylase B): implicated via orthology, IEA based on GMPPB (Hsa)

Disease: muscular dystrophy-dystroglycanopathy type B14
A muscular dystrophy-dystroglycanopathy type B that has material basis in homozygous or compound heterozygous mutation in the GMPPB gene on chromosome 3p21.31.
Identifier: DOID:0112377
Synonyms: congenital muscular dystrophy, GMPPB-related; MDDGB14; Muscular Dystrophy-Dystroglycanopathy (Congenital with Impaired Intellectual Development), type B, 14; MUSCULAR DYSTROPHY-DYSTROGLYCANOPATHY (CONGENITAL WITH INTELLECTUAL DISABILITY), TYPE B14; muscular dystrophy-dystroglycanopathy (congenital with mental retardation), type B, 14
Parent terms: is a autosomal recessive limb-girdle muscular dystrophy; is a muscular dystrophy-dystroglycanopathy type B; is a intellectual disability
